NFE2 (nuclear factor, erythroid 2)
Homo sapiens, ChEA3 tissue library, other lower GI

Content: genes co-expressed with the factor in samples of this tissue

Co-expressed genes (300):
HK3, OSM, S100A9, S100A8, FPR1, NCF2, LILRB3, TREML5P, CSF3R, CXCR1, ITGAM, FGR, IL1R2, AQP9, CD163, MCEMP1, HMOX1, S100A12, VNN2, TREML2, SELL, MMP8, IL18RAP, TLR8, ACSL1,
PIK3R5, PLEK, RP1-229K20.5, FPR2, SLA, SLC11A1, NLRC4, HCK, RP11-676B18.2, KIR2DL5A, SERPINB2, IL18R1, KIR3DP1, NAMPT, SLC2A3, CXCL8, MTCO3P23, TREM1, TREML4, AL672296.1, KIR2DL5B, C3AR1, VSIG4, SIGLEC5, MNDA,
SRGN, TLR2, ARG1, CSF2RB, GLUL, RIPOR2, MYO1F, ITGAX, CXCL5, CR1, BCL2A1, IRAK3, CD177P1, MTND5P32, THEMIS2, PREX1, CEACAM4, MTND3P12, SAMSN1, CD177, BIN2, SIGLEC9, NAMPTP1, LRRC25, CST7,
TMIGD3, ALOX5, NCF1, PLAUR, LCP1, PROK2, ALOX5AP, ITGB2, SELPLG, CCR1, CD14, GU182355.5, RP11-925D8.3, LCP2, CYTH4, RP4-576H24.2, CD300LF, PIK3AP1, LRRK2, CD53, MYO1G, NCF1B, CD93, RP11-120K18.3, CXCR2,
LYN, CHST15, PGLYRP1, KRTAP5-1, FCGR1CP, AC018755.18, IL1B, LILRB2, FLT1, JAK3, NCF1C, PTAFR, SPATC1, SDR42E1P5, SPI1, FCGR1BP, TNFRSF1B, MMP25, CTC-311G1.2, RP1-229K20.8, AP000354.2, PFKFB3, SLED1, NCF4, C19orf38,
CCT8L2, IL1A, CLEC4D, AC007390.4, LAPTM5, OR4D1, HMGB1P38, ADGRE5, DOCK2, LILRP1, CABP5, KRT19P3, BRIX1P1, MRC1, VTI1BP1, RP11-1166P10.7, RP11-795H16.2, RP11-477G18.2, SMCP, DENND3, CHI3L1, SLAMF8, FERMT3, GPR84, RP11-54D18.4,
SORL1, ADAM8, NPM1P18, PHB1P5, NFAM1, ARHGAP30, FCGR3B, JSRP1, RP11-822E23.4, PLEKHO2, SMAP2, FGD3, MS4A4A, CYBB, RETN, PTPRE, RP11-848G14.5, BCLAF1P1, IL17RA, HCLS1, C11orf91, RP11-47G11.2, NLRP3, GPR42, RPL7AP26,
ATP5MC1P4, SELE, GCA, CSNK1A1L, GOLGA5P1, PTX3, RPL5P32, CFAP144P2, FBXO32, FUT7, SIGLEC10, FCGR3A, GPSM3, PF4, SIGLEC14, GPR132, SEMA4A, MAFB, RPL26P9, AC079325.6, RP11-325P15.2, CEACAM3, SELP, CICP23, CCL3,
UROC1, SOCS3, PI15, GALNT15, FIMP1, RP11-346D6.4, DYSF, GCNT1P3, LILRA6, NIBAN1, ADGRG3, FCER1G, MARCO, PLIN2, TUBB4BP3, RP11-147I11.1, RP5-935K16.2, XTBD1P2, HMGB3P19, OR7E4P, SERPINH1P1, ETF1P3, PGD, KRTAP21-2, HSPE1P7,
LILRA1, RPL36AP40, GAPDHP20, AC079781.8, PRKCB, AC138517.4, AWAT2, MTCO2P5, CXCL1, GAPDHP24, THBS1, CMKLR1, KDR, PTPRC, RP11-558F24.2, NFKBIA, RP11-307E17.9, PDPN, GMFG, STOM, MMP1, AK4P6, DOK3, CRABP1, SYT4,
LILRA3, MTNR1B, SIPA1L2, MS4A7, DUSP21, ARHGAP25, AC017035.2, PRSS55, CTD-2014N11.1, C5AR1, IRAK2, SERPINA3, RP11-392O18.2, NLRP12, MMRN1, CYTIP, PLAU, FCGR2A, SIRPB1, IL7R, RP11-169K16.8, H3-5, SP7, RP11-681N23.1, PTGES,
PHYHIP, PIRT, AC018634.9, PPBP, KCNAB2, PLCG2, C3orf36, TAFA3, TBXAS1, RGS19, AC114755.7, PADI4, ADM, KRT18P48, CTD-2501B8.5, RP11-159J3.1, PECAM1, RPL12P23, CRLF1, SSH2, PSTPIP1, AC013470.8, PLXNC1, ABLIM2, CNR1
